MYB (Homo sapiens): relations recorded in curated interaction databases

MYB interacts with ADAM22 (IntAct) [PMID 20195357]; APEX1 (BioGRID) [PMID 28986522]; ARID3A (IntAct/BioGRID) [PMID 35140242]; ARID3B (IntAct/BioGRID) [PMID 35140242]; ASH2L (BioGRID) [PMID 20093773]; ATXN1 (IntAct/BioGRID) [PMID 35140242]; BAP1 (IntAct/BioGRID) [PMID 35140242]; BEND3 (IntAct/BioGRID) [PMID 35140242]; BEX3 (IntAct) [PMID 20195357]; BLM (IntAct/BioGRID) [PMID 35140242]; BMI1 (BioGRID) [PMID 32453568]; BTRC (HPRD) [PMID 18765672]; CCND3 (IntAct/BioGRID) [PMID 21988832]; CEBPB (BioGRID/HPRD) [PMID 11792321]; CEBPE (BioGRID/HPRD) [PMID 10233885]; CHD3 (BioGRID) [PMID 17344210]; CHD7 (IntAct/BioGRID) [PMID 35140242]; CIC (IntAct/BioGRID) [PMID 35140242]; CLTA (IntAct) [PMID 18548008]; CLTC (IntAct) [PMID 18548008]; CNOT9 (HPRD) [PMID 15209511]; COX7B (IntAct) [PMID 20195357]; CREB1 (DIP) [PMID 18385733]; CREBBP (IntAct/DIP/BioGRID/HPRD) [PMID 11073948, 12196545, 14761981, 16055500, 16799563, 23980173 and 1 more]; CSNK2A1 (HPRD) [PMID 11313925].
MYB interacts with CTCF (IntAct/BioGRID) [PMID 35140242]; CUL4A (BioGRID) [PMID 22910413]; CUX1 (IntAct/BioGRID) [PMID 35140242]; CXXC1 (IntAct/BioGRID) [PMID 35140242]; DACH1 (IntAct/BioGRID) [PMID 35140242]; DCAF15 (BioGRID) [PMID 31452512]; DDB1 (BioGRID) [PMID 22910413]; DDX39A (BioGRID) [PMID 32393512]; E2F6 (IntAct/BioGRID) [PMID 35140242]; EHMT1 (IntAct/BioGRID) [PMID 35140242]; EHMT2 (IntAct/BioGRID) [PMID 35140242]; EMSY (IntAct/BioGRID) [PMID 35140242]; EP300 (BIND/IntAct/BioGRID/HPRD) [PMID 10656693, 11585920, 15691758, 20364308, 25740244, 29954426 and 1 more]; ERC2 (IntAct/BioGRID) [PMID 20195357]; ETV6 (BioGRID) [PMID 11781241]; EZH2 (BioGRID) [PMID 31904978]; FBXL5 (IntAct) [PMID 20195357]; FBXW2 (HPRD) [PMID 18765672]; FBXW5 (BioGRID) [PMID 22910413]; FBXW7 (BioGRID/HPRD) [PMID 18765672, 21092141]; FLNA (IntAct) [PMID 18548008]; FOXP1 (BioGRID) [PMID 11781241]; GATA3 (BioGRID) [PMID 22039304]; GATAD1 (IntAct/BioGRID) [PMID 35140242]; GPATCH4 (IntAct/BioGRID) [PMID 35140242].
MYB interacts with H2AC4 (BioGRID) [PMID 29954426]; H2AC8 (BioGRID) [PMID 29954426]; H2BC3 (BioGRID) [PMID 29954426]; H3-4 (BioGRID) [PMID 29954426]; H3C1 (BioGRID) [PMID 29954426]; H3C10 (BioGRID) [PMID 29954426]; H3C11 (BioGRID) [PMID 29954426]; H3C12 (BioGRID) [PMID 29954426]; H3C2 (BioGRID) [PMID 29954426]; H3C3 (BioGRID) [PMID 29954426]; H3C4 (BioGRID) [PMID 29954426]; H3C6 (BioGRID) [PMID 29954426]; H3C7 (BioGRID) [PMID 29954426]; H3C8 (BioGRID) [PMID 29954426]; H4C1 (BioGRID) [PMID 29954426]; H4C11 (BioGRID) [PMID 29954426]; H4C12 (BioGRID) [PMID 29954426]; H4C13 (BioGRID) [PMID 29954426]; H4C14 (BioGRID) [PMID 29954426]; H4C15 (BioGRID) [PMID 29954426]; H4C16 (BioGRID) [PMID 29954426]; H4C2 (BioGRID) [PMID 29954426]; H4C3 (BioGRID) [PMID 29954426]; H4C4 (BioGRID) [PMID 29954426]; H4C5 (BioGRID) [PMID 29954426].
MYB interacts with H4C6 (BioGRID) [PMID 29954426]; H4C8 (BioGRID) [PMID 29954426]; H4C9 (BioGRID) [PMID 29954426]; HIPK2 (IntAct/BioGRID/HPRD) [PMID 15082531, 16055500]; HIVEP1 (IntAct/BioGRID) [PMID 35140242]; HLF (IntAct/BioGRID) [PMID 20211142]; HSPA8 (BioGRID) [PMID 23333597]; KANSL1 (IntAct/BioGRID) [PMID 35140242]; KANSL3 (IntAct/BioGRID) [PMID 35140242]; KAT2A (BioGRID) [PMID 10656693]; KAT2B (BioGRID) [PMID 20364308]; KAT5 (BioGRID) [PMID 22110127]; KDM2B (IntAct/BioGRID) [PMID 35140242]; KIF2A (IntAct) [PMID 20195357]; KMT2A (BioGRID) [PMID 20093773]; KMT2B (IntAct/BioGRID) [PMID 35140242]; KMT2D (IntAct/BioGRID) [PMID 35140242]; KMT2E (IntAct) [PMID 20195357]; L3MBTL2 (IntAct/BioGRID) [PMID 35140242]; LEF1 (BioGRID) [PMID 21795403]; LIN9 (IntAct/BioGRID) [PMID 18548008, 35140242]; MAF (BioGRID/HPRD) [PMID 9566892]; MAPK1 (HPRD) [PMID 8960373]; MAPK11 (IntAct) [PMID 14676314]; MEN1 (BioGRID) [PMID 20093773].
MYB interacts with MGA (IntAct/BioGRID) [PMID 35140242]; MLLT6 (IntAct/BioGRID) [PMID 35140242]; MYBBP1A (HPRD) [PMID 8302594]; MYOZ2 (IntAct/BioGRID) [PMID 21988832]; NBPF14 (IntAct) [PMID 20195357]; NCAM2 (IntAct) [PMID 20195357]; NCL (BioGRID/HPRD) [PMID 10660576]; NCOR1 (IntAct/BioGRID) [PMID 14761981, 20195357]; NFIA (IntAct/BioGRID) [PMID 35140242]; NIPBL (IntAct/BioGRID) [PMID 35140242]; NLK (IntAct/BioGRID/HPRD) [PMID 15082531, 16055500]; NOP16 (IntAct/BioGRID) [PMID 35140242]; NR2C1 (IntAct/BioGRID) [PMID 35140242]; PAIP1 (IntAct/BioGRID) [PMID 32296183]; PARP1 (BioGRID) [PMID 18945670]; PAX5 (BioGRID/HPRD) [PMID 11781241]; PAXIP1 (IntAct/BioGRID) [PMID 35140242]; PCDH17 (IntAct) [PMID 20195357]; PCGF6 (IntAct/BioGRID) [PMID 35140242]; PHF6 (IntAct/BioGRID) [PMID 35140242]; PHF8 (IntAct/BioGRID) [PMID 35140242]; PIAS1 (IntAct/BioGRID) [PMID 21338522, 27032383]; PML (IntAct/BioGRID/HPRD) [PMID 15194430, 20802522]; POGZ (IntAct/BioGRID) [PMID 35140242]; PPM1K (IntAct/BioGRID) [PMID 21988832].
MYB interacts with PTMS (IntAct) [PMID 20195357]; RAD21 (IntAct/BioGRID) [PMID 35140242]; RBBP5 (BioGRID) [PMID 20093773]; RBX1 (BioGRID) [PMID 18765672]; RLF (IntAct/BioGRID) [PMID 35140242]; RPL34 (IntAct/BioGRID) [PMID 35140242]; RPL37A (IntAct/BioGRID) [PMID 35140242]; RPL4 (BioGRID) [PMID 20604807]; SATB2 (IntAct/BioGRID) [PMID 35140242]; SDC2 (IntAct) [PMID 20195357]; SERINC3 (HPRD) [PMID 18765672]; SETD1A (IntAct/BioGRID) [PMID 20195357, 35140242]; SIN3A (BioGRID) [PMID 14761981]; SKI (BioGRID) [PMID 14761981]; SKP2 (HPRD) [PMID 18765672]; SMARCA2 (BioGRID) [PMID 10619021]; SMC3 (IntAct/BioGRID) [PMID 35140242]; SND1 (BioGRID/HPRD) [PMID 8756344, 9809063]; SP100 (IntAct/BioGRID) [PMID 20211142]; SPTAN1 (IntAct) [PMID 18548008]; SREBF1 (DIP) [PMID 18385733]; STAT5A (BioGRID) [PMID 19036881]; SUMO1 (IntAct/BioGRID) [PMID 20802522]; SUMO2 (IntAct/BioGRID) [PMID 20802522]; TAF9 (IntAct/BioGRID) [PMID 35140242].
MYB interacts with TAL1 (IntAct/DIP) [PMID 25394790]; TRAF6 (BioGRID) [PMID 18093978, 27150054]; TRIM28 (BioGRID) [PMID 14761981]; TRPS1 (IntAct/BioGRID) [PMID 35140242]; TTF2 (HPRD) [PMID 12927788]; UBE2I (BioGRID/HPRD) [PMID 11779867, 22910413, 27150054]; UPF1 (BioGRID) [PMID 31732746]; UPF2 (IntAct/BioGRID) [PMID 20195357]; VIRMA (BioGRID) [PMID 29507755]; WDR5 (BioGRID) [PMID 20093773]; WIZ (IntAct/BioGRID) [PMID 35140242]; YY1 (IntAct/BioGRID) [PMID 35140242]; ZBTB10 (IntAct/BioGRID) [PMID 35140242]; ZBTB33 (IntAct/BioGRID) [PMID 35140242]; ZBTB9 (IntAct/BioGRID) [PMID 35140242]; ZEB1 (IntAct/BioGRID) [PMID 35140242]; ZEB2 (IntAct/BioGRID) [PMID 35140242]; ZFC3H1 (IntAct) [PMID 20195357]; ZFHX3 (HPRD) [PMID 10318867]; ZMYM4 (IntAct/BioGRID) [PMID 35140242]; ZMYND11 (BioGRID) [PMID 11244510]; ZNF131 (IntAct/BioGRID) [PMID 35140242]; ZNF148 (IntAct/BioGRID) [PMID 35140242]; ZNF281 (IntAct/BioGRID) [PMID 35140242]; ZNF521 (BioGRID) [PMID 11781241].
MYB interacts with ZNF536 (IntAct/BioGRID) [PMID 35140242]; ZNF644 (IntAct/BioGRID) [PMID 35140242]; ZNF66 (IntAct/BioGRID) [PMID 35140242]; ZNF709 (IntAct/BioGRID) [PMID 35140242].
MYB is in a complex with CEBPB (IntAct) [PMID 11792321, 14681455, 21257317].